# synaptic membrane

Organism: Rattus norvegicus
Source: Gene Ontology annotations
Aspect: cellular component
Further genes annotated only to more specific terms: 498
Evidence codes: EXP inferred from experiment; IBA biological aspect of ancestor; IDA direct assay; IEA electronic annotation; IEP expression pattern; IMP mutant phenotype; IPI physical interaction; ISO sequence orthology; ISS sequence or structural similarity

A specialized area of membrane on either the presynaptic or the postsynaptic side of a synapse, the junction between a nerve fiber of one neuron and another neuron or muscle fiber or glial cell.

Genes annotated directly (73):
- Acp4 (acid phosphatase 4): is active in, IDA (part of glutamatergic synapse; part of hippocampal formation) PMID:15219672; IEP (part of glutamatergic synapse; part of hippocampal formation) PMID:15219672
- Adam10 (ADAM metallopeptidase domain 10): is active in, IBA | located in, ISO
- Akap9 (A-kinase anchoring protein 9): is active in, IBA | located in, IDA PMID:10618500
- Ano6 (anoctamin 6): is active in, IEA; ISO
- Anxa1 (annexin A1): is active in, IDA (part of forebrain) PMID:8335093; IEP (part of forebrain) PMID:8335093
- Aph1a (aph-1A gamma-secretase subunit): located in, IDA PMID:20126630
- Baiap2 (BAR/IMD domain containing adaptor protein 2): located in, IDA PMID:15673667
- Bcan (brevican): located in, IDA PMID:7592978
- Bsn (bassoon (presynaptic cytomatrix protein)): colocalizes with, IDA (part of insect embryonic brain) PMID:19380881
- Cadm4 (cell adhesion molecule 4): is active in, IDA (part of forebrain) PMID:18003830; IEP (part of forebrain) PMID:18003830
- Cask (calcium/calmodulin dependent serine protein kinase): located in, IDA PMID:8786425; IDA PMID:9660869 | part of, IDA PMID:8786425
- Cfl1 (cofilin 1): located in, IDA PMID:25708984
- Chrna6 (cholinergic receptor nicotinic alpha 6 subunit): located in, EXP PMID:21325521; IEA; ISO
- Chrnb2 (cholinergic receptor nicotinic beta 2 subunit): located in, EXP PMID:21325521; IEA
- Cntnap2 (contactin associated protein 2): located in, IDA PMID:18179895
- Cpe (carboxypeptidase E): located in, IDA PMID:19553464
- Cryab (crystallin, alpha B): located in, IDA PMID:22617993
- Dgki (diacylglycerol kinase, iota): located in, IDA PMID:21119615; IEA
- Dlg1 (discs large MAGUK scaffold protein 1): located in, IEA; ISO
- Dlg4 (discs large MAGUK scaffold protein 4): located in, IDA PMID:10414981; IEA; ISO
- Egfr (epidermal growth factor receptor): is active in, EXP (part of glutamatergic synapse; part of cerebral cortex) PMID:27565350; IDA (part of glutamatergic synapse; part of cerebral cortex) PMID:27565350; IEP (part of glutamatergic synapse; part of cerebral cortex) PMID:27565350
- Eno1 (enolase 1): located in, IDA PMID:15041191
- Eno2 (enolase 2): located in, IDA PMID:15041191
- Entpd1 (ectonucleoside triphosphate diphosphohydrolase 1): located in, IDA PMID:15730886
- Epb41l1 (erythrocyte membrane protein band 4.1-like 1): located in, IDA PMID:12676536
- Flrt3 (fibronectin leucine rich transmembrane protein 3): located in, IDA PMID:15485775
- Gabbr1 (gamma-aminobutyric acid type B receptor subunit 1): located in, IDA PMID:15304491
- Gabrg3 (gamma-aminobutyric acid type A receptor subunit gamma 3): is active in, IEA; ISO
- Ghsr (growth hormone secretagogue receptor): is active in, IDA (part of glutamatergic synapse; part of hippocampal formation) PMID:24367106; IEP (part of glutamatergic synapse; part of hippocampal formation) PMID:24367106; IMP (part of glutamatergic synapse; part of hippocampal formation) PMID:24367106
- Gria1 (glutamate ionotropic receptor AMPA type subunit 1): located in, IDA PMID:10414981; IDA (part of hippocampal neuron) PMID:11910117; IMP PMID:27307232; ISO
- Gria2 (glutamate ionotropic receptor AMPA type subunit 2): located in, IDA PMID:25129673; IDA PMID:29134962; ISO
- Grin1 (glutamate ionotropic receptor NMDA type subunit 1): located in, IDA PMID:10414981; EXP PMID:15312654; IPI with ComplexPortal:CPX-1134 (part of forebrain) PMID:17308309; IEA; 1 more
- Grin2a (glutamate ionotropic receptor NMDA type subunit 2A): located in, IDA PMID:37286354; ISO
- Grin2b (glutamate ionotropic receptor NMDA type subunit 2B): located in, IDA PMID:37286354; ISO
- Grin3a (glutamate ionotropic receptor NMDA type subunit 3A): located in, IDA PMID:37286354; IEA
- Grip1 (glutamate receptor interacting protein 1): located in, IDA PMID:15912503
- Htt (huntingtin): located in, IDA (part of brain) PMID:12650982
- Itgb1 (integrin subunit beta 1): is active in, ISO | located in, ISO
- Itgb3 (integrin subunit beta 3): is active in, IEA; ISO
- Itpr1 (inositol 1,4,5-trisphosphate receptor, type 1): located in, IDA PMID:12676536
- Kcnk1 (potassium two pore domain channel subfamily K member 1): located in, EXP PMID:9843722; IEA
- Lingo2 (leucine rich repeat and Ig domain containing 2): is active in, EXP (part of glutamatergic synapse; part of cerebral cortex) PMID:27565350; IDA (part of glutamatergic synapse; part of cerebral cortex) PMID:27565350; IEP (part of glutamatergic synapse; part of cerebral cortex) PMID:27565350
- Lrp4 (LDL receptor related protein 4): located in, IDA PMID:16819975
- Mtmr2 (myotubularin related protein 2): located in, IDA PMID:20410104
- Napa (NSF attachment protein alpha): located in, IDA PMID:11718992
- Ncstn (nicastrin): located in, IDA PMID:20126630
- Ndufs7 (NADH:ubiquinone oxidoreductase core subunit S7): located in, IDA PMID:22521230; IDA PMID:22535952
- Nlgn1 (neuroligin 1): located in, EXP PMID:9927700; IEA
- Nptn (neuroplastin): is active in, IDA (part of GABA-ergic synapse; part of hippocampal formation) PMID:22389504; IDA (part of forebrain) PMID:22389504 | located in, IDA PMID:1573391
- Nt5e (5' nucleotidase, ecto): located in, IDA PMID:21414400
- Palm (paralemmin): is active in, IBA
- Pcdh9 (protocadherin 9): is active in, EXP (part of glutamatergic synapse; part of cerebral cortex) PMID:27565350; IDA (part of glutamatergic synapse; part of cerebral cortex) PMID:27565350; IEP (part of glutamatergic synapse; part of cerebral cortex) PMID:27565350
- Pde2a (phosphodiesterase 2A): is active in, IBA | located in, IDA PMID:12573460
- Pnoc (prepronociceptin): is active in, IBA; IEA; ISO
- Prkcg (protein kinase C, gamma): located in, IDA PMID:12560106; IEA; ISO
- Psen1 (presenilin 1): located in, IDA PMID:20126630
- Psen2 (presenilin 2): located in, IDA PMID:20126630
- Ptpn5 (protein tyrosine phosphatase, non-receptor type 5): located in, IDA PMID:27103516
- Rala (RAS like proto-oncogene A): is active in, IDA PMID:19823667; IEP PMID:19823667
- Ramp1 (receptor activity modifying protein 1): is active in, IDA (part of glutamatergic synapse; part of spinal cord) PMID:17614212
- Rap2a (RAP2A, member of RAS oncogene family): is active in, IDA (part of forebrain) PMID:20159449; IEP (part of forebrain) PMID:20159449
- Rims4 (regulating synaptic membrane exocytosis 4): located in, ISS; ISO
- Slc2a3 (solute carrier family 2 member 3): is active in, IDA (part of glutamatergic synapse; part of hippocampal formation) PMID:21307237; IEP (part of glutamatergic synapse; part of hippocampal formation) PMID:21307237
- Sorcs3 (sortilin-related VPS10 domain containing receptor 3): located in, IEA; ISO
- Src (SRC proto-oncogene, non-receptor tyrosine kinase): located in, IDA PMID:10884433
- Srpx2 (sushi-repeat-containing protein, X-linked 2): located in, IDA PMID:24179158
- Syde1 (synapse defective Rho GTPase activating protein 1): is active in, IBA | located in, ISO
- Syde2 (synapse defective Rho GTPase homolog 2): is active in, IBA
- Synj1 (synaptojanin 1): located in, IDA PMID:9079704; IDA (part of retina; part of brain) PMID:9428629
- Syt3 (synaptotagmin 3): is active in, EXP (part of brain) PMID:10373432; EXP (part of retina) PMID:10373432; IDA (part of brain) PMID:10373432; IDA (part of retina) PMID:10373432; 2 more
- Syt6 (synaptotagmin 6): is active in, EXP (part of brain) PMID:10373432; IDA (part of brain) PMID:10373432; IEP (part of brain) PMID:10373432
- Unc13a (unc-13 homolog A): located in, IDA (part of cerebral cortex) PMID:9895278
- Unc13b (unc-13 homolog B): located in, IDA (part of cerebral cortex) PMID:9895278

Genes annotated directly: is active in, ISO (7):
Cdh8, Nipsnap1, Itgb5, Atg9a, Oprl1, Ptpra, Ncam2

Genes annotated directly: located in, ISO (6):
Slc1a7, Olfm1, Tmem240, Olfm2, Cadm1, Itga3

Genes annotated directly: located in, IEA (5):
Chrna10 Chrna3 Chrna9 Grin2d Lrrc4c

Genes annotated directly: located in, ISS; IEA (4):
- Chrna2 (cholinergic receptor nicotinic alpha 2 subunit)
- Chrna5 (cholinergic receptor nicotinic alpha 5 subunit)
- Chrnb3 (cholinergic receptor nicotinic beta 3 subunit)
- Chrnb4 (cholinergic receptor nicotinic beta 4 subunit)

Genes annotated directly: located in, ISS; IEA; ISO (5):
- Cspg5 (chondroitin sulfate proteoglycan 5)
- Gphn (gephyrin)
- Ninj1 (ninjurin 1)
- Slc6a7 (solute carrier family 6 member 7)
- Slc9a5 (solute carrier family 9 member A5)

Shown not to apply (2):
- App (amyloid beta precursor protein): located in, ISO
- Kif1b (kinesin family member 1B): located in, ISO

Identifier: GO:0097060
Parent terms: is a plasma membrane region; part of synapse
Child terms with annotated genes: dendritic spine membrane (21); presynaptic membrane (275); postsynaptic membrane (416); presynaptic active zone membrane (74); presynaptic endocytic zone membrane (13); postsynaptic endocytic zone membrane (3); extrinsic component of synaptic membrane (41); postsynaptic specialization membrane (211)
